Organism: Homo sapiens
Source: Human Reference Atlas ASCT+B tables
Organ: allen brain

Gene markers (12):
EYA4, PRELID2, FREM1, NDNF, KIT, THSD7B, SV2C, ROR2, RELN, PBX3, AC132803.1, COL5A2

Cell type: lamp5 GABAergic interneuron, allen brain
